# CG8478 (uncharacterized protein)

Organism: Drosophila melanogaster
Source: GTRD 18.06
Method: at least one ChIP-seq meta-cluster of the factor in the promoter, -1000 to +100 bp from the transcription start site

Bound genes (257):
CG2993, lawc, tRNA:Lys-CTT-2-1Psi, Hrb27C, CG5758, Aps, pum, Cyp12b2, CG11151, CG3061, Acsl, Crtc, InR, pk, msi, svp, opa, Su(z)2, jvl, Slu7, dysf, B-H2, CG11825, CG44774, Prp6,
sgg, mid, CG31381, asRNA:CR42547, Vsx1, CG11089, ATPsynE, CG4949, Mhcl, dpr2, Dll, Gug, Dd, ATPsyngamma, CG17834, barr, mtSSB, CG17145, NTPase, bark, mir-4981, wcy, CG44001, Optix, FBgn0028993,
CSN1b, THADA, ADD1, ksh, kuz, vg, nub, CG15025, sqh, cad, CheB93b, RabGGTa, CG5986, Der-1, Dr, CG7394, CG34253, Prx6b, l(2)09851, unc-4, ph-d, Rsph3, COX7AL2, lncRNA:CR45939, CG10731,
kay, pnr, trh, dbr, chn, IntS6, TRAM, pod1, CG10232, ASPP, CG8861, Rtel1, rdx, CG14762, Cul5, dtn, RalGPS, HGTX, Patronin, ci, RN-tre, ERR, CG10011, for, tup,
H15, Rcd-1, lncRNA:CR45297, alpha-Man-IIb, x16, CG18766, lok, asRNA:CR43957, sty, MTF-1, HDAC1, Atg8a, lncRNA:CR43650, Spn, Xrp1, Bicra, Atxn7, eIF4H1, disco, Unr, skd, Nedd4, eff, FBgn0030170, otp,
tRNA:Lys-TTT-2-1, Flad1, PI31, asRNA:CR44340, CG13001, CG31650, asRNA:CR44982, Mcr, lbe, robo1, tRNA:Val-CAC-1-1, Sox21b, lncRNA:CR46085, Gbeta13F, CG10321, Cka, meso18E, B-H1, dnc, en, CG43229, Akt, Rox8, boi, ap,
CG1628, CG34015, CG32264, Trx2, ftz-f1, Sox21a, LanB2, FBgn0082953, sob, sea, His-Psi:CR31614, scny, CG42680, Vps8, msn, bi, sd, Pfrx, Obp56b, PKD, lncRNA:CR44334, CG13689, so, CG42637, lncRNA:CR45911,
Prip, lobo, sgll, lncRNA:CR44889, lncRNA:CR43724, CG6983, fs(1)h, CG33995, fipi, Lim1, tara, gro, mip40, CG31075, FoxK, eIF4E1, mys, lncRNA:CR42719, Hr3, Naa30A, lncRNA:CR43130, CG9380, CG3294, SNF4Agamma, CG42741,
CkIalpha, lncRNA:CR45559, Hsp27, CG46321, CG11409, asRNA:CR44429, CG43886, tRNA:Ala-TGC-1-1, CG4970, lncRNA:CR32385, app, dac, Pkc98E, grnd, hth, FBgn0284250, CG34054, oc, toy, asRNA:CR45804, Mnr, CG4020, eIF3b, sp3, CG3748,
14-3-3zeta, FBgn0086081, Gyc76C, Nprl3, ari-1, eIF4A, mRpL2, lncRNA:CR44092, B4, FBgn0015393, gce, CG6933, Spase22-23, Paics, btd, grn, stumps, CG12896, CG9988, Mef2, CG10283, RpS17, Trf2, shop, CG44000,
CG1824, msb1l, Ptx1, BTBD9, Sec16, Src64B, salm
